chloroprocaine pharmacodynamics pathway
Homo sapiens, Rat Genome Database Pathway Ontology annotations

The pathway of chloroprocaine-target interaction and of the biochemical or physiological responses to drug. Genetic variations can cause differences in the response of the organism to the drug.

Identifier: PW:0002484
Parent terms: is a chloroprocaine drug pathway
Evidence codes: EXP inferred from experiment

Genes annotated directly: EXP from SMPDB (30):
- ATP1A4 (ATPase Na+/K+ transporting subunit alpha 4)
- ATP1B2 (ATPase Na+/K+ transporting subunit beta 2)
- DRD1 (dopamine receptor D1)
- CHRNB2 (cholinergic receptor nicotinic beta 2 subunit)
- ATP1B3 (ATPase Na+/K+ transporting subunit beta 3)
- ATP1A3 (ATPase Na+/K+ transporting subunit alpha 3)
- CACNA1A (calcium voltage-gated channel subunit alpha1 A)
- HTR1A (5-hydroxytryptamine receptor 1A)
- SCN1B (sodium voltage-gated channel beta subunit 1)
- POMC (proopiomelanocortin)
- CHRNA4 (cholinergic receptor nicotinic alpha 4 subunit)
- CACNB1 (calcium voltage-gated channel auxiliary subunit beta 1)
- SLC6A3 (solute carrier family 6 member 3)
- SLC6A2 (solute carrier family 6 member 2)
- GRIN3A (glutamate ionotropic receptor NMDA type subunit 3A)
- SLC6A4 (solute carrier family 6 member 4)
- ATP1B1 (ATPase Na+/K+ transporting subunit beta 1)
- ATP1B4 (ATPase Na+/K+ transporting family member beta 4)
- ADRA1A (adrenoceptor alpha 1A)
- ATP1A1 (ATPase Na+/K+ transporting subunit alpha 1)
- GRIN2A (glutamate ionotropic receptor NMDA type subunit 2A)
- SCN10A (sodium voltage-gated channel alpha subunit 10)
- FXYD2 (FXYD domain containing ion transport regulator 2)
- GRIN1 (glutamate ionotropic receptor NMDA type subunit 1)
- KCND2 (potassium voltage-gated channel subfamily D member 2)
- CACNA2D2 (calcium voltage-gated channel auxiliary subunit alpha2delta 2)
- OPRM1 (opioid receptor mu 1)
- KCNIP2 (potassium voltage-gated channel interacting protein 2)
- PCSK2 (proprotein convertase subtilisin/kexin type 2)
- ATP1A2 (ATPase Na+/K+ transporting subunit alpha 2)
